microRNA set: LIN28A
Species: Homo sapiens
Database: miEAA, TransmiR Transcription factors precursor

microRNAs (5):
- hsa-mir-107
- hsa-mir-143
- hsa-mir-150
- hsa-mir-200c
- hsa-mir-370
